# regulation of response to DNA damage checkpoint signaling

Organism: Sus scrofa
Source: Gene Ontology annotations
Aspect: biological process
Evidence codes: IEA electronic annotation

Any process that modulates the frequency, rate or extent of response to DNA damage checkpoint signaling.

Genes annotated directly (1):
- TIGAR (TP53 induced glycolysis regulatory phosphatase): involved in, IEA

Identifier: GO:1902153
Synonyms: regulation of DNA damage checkpoint effector process; regulation of response to signal involved in DNA damage checkpoint
Parent terms: is a regulation of response to DNA integrity checkpoint signaling
Regulates: regulates response to DNA damage checkpoint signaling
